Organism: Homo sapiens
Source: Harmonizome dataset GeneRIF Biological Term Annotations
Set type: biological term
Association: gene-biological term associations from literature-supported statements describing functions of genes
Measurement: association by literature curation

Genes (11):
- ACKR1 (atypical chemokine receptor 1 (Duffy blood group))
- AGTRAP (angiotensin II receptor associated protein)
- AQP2 (aquaporin 2)
- AQP3 (aquaporin 3 (Gill blood group))
- CFTR (CF transmembrane conductance regulator)
- ENTPD1 (ectonucleoside triphosphate diphosphohydrolase 1)
- FXYD5 (FXYD domain containing ion transport regulator 5)
- KL (klotho)
- NEWENTRY
- NPPA (natriuretic peptide A)
- SCNN1A (sodium channel epithelial 1 subunit alpha)

Gene set: dehydration
